Organism: Dictyostelium discoideum
Source: Gene Ontology annotations
Aspect: biological process
Evidence codes: IBA biological aspect of ancestor; IMP mutant phenotype

Genes annotated directly (2):
- pip5k3 (1-phosphatidylinositol-3-phosphate 5-kinase): acts upstream of or within, IMP PMID:41852341
- prpf4B (DYRK family protein kinase): acts upstream of or within, IMP PMID:40531620

Genes annotated directly: involved in, IBA (11):
- DDB_G0276227 (ADP-ribosylation factor-related)
- DDB_G0294571 (Rab GTPase)
- rab7A (Rab GTPase)
- rab7B (Rab GTPase)
- rabK1 (Rab GTPase)
- rabK2 (Rab GTPase domain-containing protein)
- rabK3 (Rab GTPase domain-containing protein)
- rabL (GTP binding protein RARE7L)
- rabM (Rab GTPase)
- rabN1 (Rab GTPase)
- rabN2 (Rab GTPase)

GO term: phagosome-lysosome fusion
The creation of a phagolysosome from a phagosome and a lysosome.
Identifier: GO:0090385
Parent terms: is a vesicle fusion; part of phagolysosome assembly
